Organism: Homo sapiens
Source: Probes & Drugs

Targets (32):
- PIK3R5 (phosphoinositide-3-kinase regulatory subunit 5): biochemical pActivity 6.96
- JAK3 (Janus kinase 3): biochemical pActivity 6.0
- ABCB11 (ATP binding cassette subfamily B member 11): cellular pActivity 5.1
- AURKB (aurora kinase B): biochemical pActivity 5.7
- PIK3C3 (phosphatidylinositol 3-kinase catalytic subunit type 3): biochemical pActivity 6.35
- PIK3CB (phosphatidylinositol-4,5-bisphosphate 3-kinase catalytic subunit beta): inhibitor; biochemical pActivity 7.12; cellular pActivity 8.0
- CDK7 (cyclin dependent kinase 7): biochemical pActivity 6.3
- MAP4K5 (mitogen-activated protein kinase kinase kinase kinase 5): biochemical pActivity 6.3
- MAP4K2 (mitogen-activated protein kinase kinase kinase kinase 2): biochemical pActivity 7.3
- PRKDC (protein kinase, DNA-activated, catalytic subunit): biochemical pActivity 8.9
- RPTOR (regulatory associated protein of MTOR complex 1): biochemical pActivity 7.36
- PIK3C2A (phosphatidylinositol-4-phosphate 3-kinase catalytic subunit type 2 alpha): biochemical pActivity 7.47
- PIK3C2B (phosphatidylinositol-4-phosphate 3-kinase catalytic subunit type 2 beta): biochemical pActivity 7.36
- ALK (ALK receptor tyrosine kinase): biochemical pActivity 6.1
- LTK (leukocyte receptor tyrosine kinase): biochemical pActivity 6.5
- LIMK1 (LIM domain kinase 1): biochemical pActivity 6.1
- CLK4 (CDC like kinase 4): biochemical pActivity 7.5
- PIK3CA (phosphatidylinositol-4,5-bisphosphate 3-kinase catalytic subunit alpha): inhibitor; biochemical pActivity 8.4; cellular pActivity 8.28
- NEK2 (NIMA related kinase 2): biochemical pActivity 5.7
- CHEK1 (checkpoint kinase 1): biochemical pActivity 7.3
- HDAC6 (histone deacetylase 6): biochemical pActivity 8.7
- ATR (ATR checkpoint kinase): inhibitor; biochemical pActivity 7.68
- ACVR1 (activin A receptor type 1): biochemical pActivity 5.9
- MLST8 (MTOR associated protein MLST8): biochemical pActivity 7.36
- PIK3R1 (phosphoinositide-3-kinase regulatory subunit 1): biochemical pActivity 7.38; cellular pActivity 7.6
- ATM (ATM serine/threonine kinase): biochemical pActivity 8.15
- CSF1R (colony stimulating factor 1 receptor): biochemical pActivity 6.5
- MTOR (mechanistic target of rapamycin kinase): inhibitor, modulator; biochemical pActivity 8.22; cellular pActivity 6.92; drug target
- PIK3CG (phosphatidylinositol-4,5-bisphosphate 3-kinase catalytic subunit gamma): inhibitor, modulator; biochemical pActivity 8.3; cellular pActivity 7.63
- MET (MET proto-oncogene, receptor tyrosine kinase): biochemical pActivity 6.1
- PIK3CD (phosphatidylinositol-4,5-bisphosphate 3-kinase catalytic subunit delta): inhibitor; biochemical pActivity 8.15
- LRRK2 (leucine rich repeat kinase 2): biochemical pActivity 6.0

Compound: DACTOLISIB
